# asthma; respiratory sounds

Organism: Homo sapiens
Source: Harmonizome dataset GAD Gene-Disease Associations
Set type: disease
Association: gene-disease associations curated from genetic association studies
Measurement: genetic association by data aggregation from genome-wide association and other genetic association studies

disease cluster belonging to disease group unknown (Genetic Association Database)

Genes (8):
ADAM33, ADRB2, PHF11, LTA, PTGDR, GPRASP1, TNF, DPP10
